carnitine transmembrane transport
Homo sapiens, Gene Ontology annotations

The directed movement of carnitine across a membrane.

Identifier: GO:1902603
Parent terms: is a carnitine transport; is a transmembrane transport
Child terms with annotated genes: (R)-carnitine transmembrane transport (3)
Aspect: biological process
Evidence codes: IBA biological aspect of ancestor; IDA direct assay; IEA electronic annotation; ISS sequence or structural similarity; TAS traceable author statement

Genes annotated directly (6):
- PDZK1 (PDZ domain containing 1): involved in, IDA PMID:15523054
- SLC16A9 (solute carrier family 16 member 9): involved in, IDA PMID:21886157
- SLC22A16 (solute carrier family 22 member 16): involved in, IDA PMID:12089149; IDA PMID:20037140
- SLC22A4 (solute carrier family 22 member 4): involved in, IEA
- SLC22A5 (solute carrier family 22 member 5): involved in, IDA PMID:15238359; IDA PMID:15523054; TAS
- SLC25A20 (solute carrier family 25 member 20): involved in, ISS; IBA

Further genes annotated to more specific terms (2):
SLC22A1, SLC6A14
